Organism: Homo sapiens
Source: Harmonizome dataset GO Biological Process Annotations 2015
Set type: biological process

Genes (249):
NIPBL APC PARP1 UBE2B PURA TWNK ANXA1 ASH1L RAD51D ZFPM1 NCAPG2 HHEX KNSTRN ZSCAN4 CNOT12 RUVBL2 PHF13 TERF1 SYCP2 ITPA SYDE1 TOP2B RLF ERCC1 STAG3
RAD54B BNC1 CENPC GATA1 DFFB PRKDC ZW10 KAT6A RAD50 SMC4 ERN2 SIRT1 AKAP8 TERT POLD4 POLE2 ESCO1 ERCC3 PTTG2 CPEB1 CENPE MCM4 MCMBP CENPH NCAPH
CHD8 STRA13 P3H4 HMGB1 NBN ESPL1 MSH3 PDS5B KLHL22 TERF2IP ZWINT RFC5 DDX11 HASPIN MLH1 LATS1 MAEL CHD1 SMC1A ERCC2 HMGA2 TEX11 SYCE2 CENPV CHD2
HORMAD2 TERB1 SUPV3L1 INO80 DCLRE1B KIFC1 NDC80 MCM2 WRAP53 MCM5 NAA50 MCM6 ASCC3 HAT1 CTC1 PLK1 POLA1 H1-7 CDC45 MAD2L1 SYCE1 DKC1 BRIP1 ACD NUSAP1
MCM7 PDS5A MTERF1 RFC4 SPO11 DDX1 TEX12 CIT CHD1L SP100 POT1 MEI4 RAD51C CDK1 NAA10 LDB1 KIF18B TOP1MT FBH1 G3BP1 ZRANB3 HORMAD1 STAG2 RFC3 ERCC4
PINX1 MSH2 SMC2 KIF25 CHD4 PTGES3 HSPA2 H3-4 RAD54L NSMCE2 WRN LIG1 SYCE3 PIF1 RAD23B NCAPD3 ACIN1 TSSK6 RAD51 XRCC6 DDX3X POGZ XPC BAG6 GTF2H4
TTN MCM3 FEN1 ZNF830 TOP2A STRA8 RFC2 NCAPH2 PRM2 CHMP1A POLD1 GPER1 CHD3 SPAG5 TENT4A IGHMBP2 HDAC8 XRCC5 PELO MLH3 KIF22 PRIM2 MSH6 DCLRE1C NCAPD2
RTEL1 HELB SYCE1L SMC3 TOP3A ATM TRIP13 YY1 MYC RECQL4 MRE11 CENPA PRIM1 SETX RFC1 SMC6 SMC1B APEX1 RPA1 PRM1 POLE NEK2 POLD3 TEX15 AIFM1
TINF2 FANCD2 SYCP1 HMGA1 DMC1 TCF7L2 REC8 CENPF TOP1 TOP3B FBXW7 DHX9 POLD2 AXIN2 PARP3 HMGB2 RECQL SMG6 SRPK1 GEM SMC5 RUVBL1 ATRX CENPT LIG4
BLM NCAPG HDAC2 SMCHD1 NDC1 ZNF207 CDCA5 RPA3 RECQL5 TEP1 RPA2 MEIOB POLA2 STN1 CDCA8 TERF2 DNA2 SGO2 PTTG1 PCNA CENPW BUB3 SPATA22 MIS12

Gene list: chromosome organization
A process that is carried out at the cellular level that results in the assembly, arrangement of constituent parts, or disassembly of chromosomes, structures composed of a very long molecule of DNA and associated proteins that carries hereditary information. This term covers covalent modifications at the molecular level as well as spatial relationships among the major components of a chromosome. (Gene Ontology, GO_0051276)
Link: http://amigo.geneontology.org/amigo/term/GO:0051276
